Organism: Homo sapiens
Source: DSigDB
Evidence: PubChem bioassay activity

Targets (3):
- ESR1 (estrogen receptor 1): Potency 2.6603 uM; Potency 21.2929 uM; Ratio Potency (uM) 22.126 uM; Potency 6.3096 uM
- VDR (vitamin D receptor): Potency 50.1187 uM
- NFE2L2 (NFE2 like bZIP transcription factor 2): Potency 42.1632 uM

Compound: cefuroxime
